# Echovirus E15 VP4

Organism: Homo sapiens
Source: Enrichr library Virus-Host PPI P-HIPSTer 2020
Set type: human proteins that interact, or are predicted to interact, with a virus or viral protein
Resource: http://phipster.org/

Genes (13):
- STAT3 (signal transducer and activator of transcription 3)
- GRB2 (growth factor receptor bound protein 2)
- UBC (ubiquitin C)
- ACTA1 (actin alpha 1, skeletal muscle)
- SQSTM1 (sequestosome 1)
- TUBB (tubulin beta class I)
- UBD (ubiquitin like modifier D)
- STAT1 (signal transducer and activator of transcription 1)
- ATM (ATM serine/threonine kinase)
- SRC (SRC proto-oncogene, non-receptor tyrosine kinase)
- SUMO1 (small ubiquitin like modifier 1)
- ACTB (actin beta)
- NMT1 (N-myristoyltransferase 1)
